Organism: Gallus gallus
Source: Gene Ontology annotations
Aspect: cellular component
Evidence codes: IEA electronic annotation

Genes annotated directly (1):
- CAPN2: part of, IEA

GO term: calpain complex
A calcium-dependent protease complex that processes its substrate by limited proteolysis rather than degrading it. In some cases limited proteolysis is required for the activation of its substrate.
Identifier: GO:0110158
Parent terms: is a caspase complex; part of cytoplasm
